Cell type: Sinoatrial node cell, Heart
Species: Mus musculus
Database: CellMarker 2.0
Cell Ontology: CL:1000409
Papers: Localization of Islet-1-positive cells in the healthy and infarcted adult murine heart. Circulation research 2012 (PMID 22427341)
Tissue: Heart
Condition: normal

Marker genes (1):
- Islet-1: experiment (PMID 22427341)
